Organism: Mus musculus
Source: miEAA, GO Annotations indirect mature

microRNAs (43):
mmu-miR-541-5p, mmu-miR-3065-5p, mmu-miR-669m-5p, mmu-miR-466h-5p, mmu-miR-669f-3p, mmu-miR-21a-5p, mmu-miR-204-5p, mmu-miR-26a-5p, mmu-miR-324-3p, mmu-miR-132-3p, mmu-miR-210-3p, mmu-miR-3473a, mmu-miR-185-5p, mmu-miR-22-3p, mmu-miR-320-3p, mmu-miR-24-3p, mmu-miR-882, mmu-miR-136-5p, mmu-miR-495-3p, mmu-miR-212-3p, mmu-miR-362-5p, mmu-miR-466j, mmu-miR-466i-5p, mmu-miR-1903, mmu-miR-7b-5p,
mmu-miR-466m-5p, mmu-miR-466n-5p, mmu-miR-30e-5p, mmu-miR-1192, mmu-miR-9-5p, mmu-miR-149-5p, mmu-miR-207, mmu-miR-5101, mmu-miR-466l-5p, mmu-miR-34b-5p, mmu-miR-181a-5p, mmu-miR-101a-3p, mmu-miR-26b-5p, mmu-miR-297a-5p, mmu-miR-466d-5p, mmu-miR-223-3p, mmu-miR-466k, mmu-let-7b-5p

microRNA set: positive regulation of synaptic plasticity (GO:0031915)
